Organism: Homo sapiens
Source: DSigDB
Evidence: text mining of abstracts

Genes named with it (37):
- ABCA1 (ATP binding cassette subfamily A member 1): PMID 23705956, 23705956, 22835454, 21520210, 21520210, 22362362
- ACE (angiotensin I converting enzyme): PMID 22159315, 20060185, 20623185, 21534237, 22166846, 21136163
- AGT (angiotensinogen): PMID 24365513, 23006733, 23270435, 24284398, 24284398, 22254198
- ALB (albumin): PMID 24724027, 23062983, 24088233, 23360132, 22760340, 22883271
- APP (amyloid beta precursor protein): PMID 22196765, 24193664, 21518451, 21739113, 23173743, 23173743
- ATP8A2 (ATPase phospholipid transporting 8A2): PMID 20089120, 22446822, 21541289, 21104158, 21629741, 22243413
- AWAT2 (acyl-CoA wax alcohol acyltransferase 2): PMID 24365513, 22022154, 21102654, 21102654, 23006733
- BCL2 (BCL2 apoptosis regulator): PMID 22451485, 19463916, 24379655, 20189989, 21498545, 20351565
- BEST1 (bestrophin 1): PMID 21075840, 21886974, 21136163, 22771677, 22655510, 22684647
- CASP3 (caspase 3): PMID 20203072, 24379655, 20189989, 21664827, 21909380, 24081677
- CBL (Cbl proto-oncogene): PMID 24050824, 22390805, 24815389, 22343316, 22343316, 23114023
- CFB (complement factor B): PMID 20089120, 23623696, 23743026, 23726705, 22446137, 24948266
- DDR2 (discoidin domain receptor tyrosine kinase 2): PMID 22166439, 23495007, 23495007, 20704346, 21357467, 20970829
- DECR1 (2,4-dienoyl-CoA reductase 1): PMID 20707866, 23767990, 20138415, 21214562, 23557549, 23992095
- DIANPH: PMID 21151200, 22701794, 23062983, 24088233, 20138415, 20138415
- FN1 (fibronectin 1): PMID 21606119, 21982645, 22535799, 23557549, 21539908
- GCK (glucokinase): PMID 23926678, 21780103, 20164368, 22072572, 20007738, 20007738
- HBB (hemoglobin subunit beta): PMID 21167845, 20166543, 20592655, 19463916, 23360132, 22913617
- IL6 (interleukin 6): PMID 22945782, 22945782, 20159936, 22577492, 24225211, 23190629
- INS (insulin): PMID 22081428, 21133802, 21324504, 24329400, 22911373, 23617038
- MMP2 (matrix metallopeptidase 2): PMID 21347430, 20479714, 20479714, 23380593, 23006733, 23006733
- MMP9 (matrix metallopeptidase 9): PMID 23380593, 22343316, 23423566, 23423566, 21539908, 24797571
- MTOR (mechanistic target of rapamycin kinase): PMID 20977912, 20642692, 20974732, 24678903, 21095452, 20126541
- NONO (non-POU domain containing octamer binding): PMID 21524997, 21102654, 21102654, 21102654, 24598801
- NSG1 (neuronal vesicle trafficking associated 1): PMID 22451485, 21258403, 21035481, 23033162, 23368923, 25024745
- OPTN (optineurin): PMID 21195695, 21719283, 22551309, 22551309, 21498545, 24132923
- POTEF (POTE ankyrin domain family member F): PMID 21825295, 25065759, 21782965, 23443105, 19939332, 22751924
- RHO (rhodopsin): PMID 23658160, 23173957, 19463916, 22900092, 20939803, 21075840
- ROS1 (ROS proto-oncogene 1, receptor tyrosine kinase): PMID 20367257, 24958217, 23767990, 21143206, 23059628, 23637886
- SIRT1 (sirtuin 1): PMID 22653216, 20412117, 20044906, 22109832, 21909380, 23445543
- SLC7A1 (solute carrier family 7 member 1): PMID 20492258, 21146138, 20566334, 22343316, 21835911
- SOD1 (superoxide dismutase 1): PMID 22319620, 22319620, 22545115, 23856496, 21146138
- TAOK1 (TAO kinase 1): PMID 21427860, 21357467, 21165548, 23423566, 21835911
- TNF (tumor necrosis factor): PMID 24074224, 21917259, 20732643, 20732643, 19463916, 19952284
- TP53 (tumor protein p53): PMID 22451485, 21258403, 22001178, 21035481, 21738216, 22577492
- TRAPPC9 (trafficking protein particle complex subunit 9): PMID 20166543, 21168965, 23478696, 21622279, 24108368, 20134375
- VEGFA (vascular endothelial growth factor A): PMID 20383568, 22318714, 23229928, 20431030, 21350611, 21175131

Compound: MALEIC HYDRAZIDE
